Disease: extraskeletal myxoid chondrosarcoma
Species: Xenopus laevis
Database: Alliance of Genome Resources disease annotations
Description: A chondrosarcoma that is located in exclusively soft tissue and that is characterized by the presence of chondroblast-like cells in a myxoid stroma and a multinodular growth pattern.
Identifier: DOID:4549
Synonyms: EMC; extraosseous chondrosarcoma; myxoid extraosseous chondrosarcoma; TAF15-RELATED CONDITION
Parent terms: is a chondrosarcoma
Evidence codes: IEA electronic annotation

Associated genes (1):
- nr4a3.L (nuclear receptor subfamily 4 group A member 3 L homeolog): implicated via orthology, IEA based on NR4A3 (Hsa)
